# positive regulation of neutrophil activation

Organism: Rattus norvegicus
Source: Gene Ontology annotations
Aspect: biological process
Evidence codes: IMP mutant phenotype; ISO sequence orthology; ISS sequence or structural similarity

Any process that activates or increases the frequency, rate or extent of neutrophil activation.

Genes annotated directly (2):
- Tnf (tumor necrosis factor): involved in, IMP PMID:8283134
- Plpp6 (phospholipid phosphatase 6): involved in, ISS; ISO

Identifier: GO:1902565
Synonyms: up regulation of neutrophil activation; up-regulation of neutrophil activation; upregulation of neutrophil activation
Parent terms: is a positive regulation of leukocyte activation; is a regulation of neutrophil activation
Regulates: positively regulates neutrophil activation
